Organism: Mus musculus
Source: DIANA-TarBase v9

Targets supported by HITS-CLIP (10):
- Ugcg (UDP-glucose ceramide glucosyltransferase)
- Ago2 (argonaute RISC catalytic subunit 2)
- Asxl1 (ASXL transcriptional regulator 1)
- Mlec (malectin)
- Sf3b3 (splicing factor 3b, subunit 3)
- Midn (midnolin)
- Canx (calnexin)
- Mdfic (MyoD family inhibitor domain containing)
- Tspyl1 (testis-specific protein, Y-encoded-like 1)
- Hsp90ab1 (heat shock protein 90 alpha (cytosolic), class B member 1)

microRNA: mmu-miR-6378
